embryonic camera-type eye development
Homo sapiens, miEAA, miRPathDB GO Biological process mature

microRNAs (10):
hsa-miR-10a-3p, hsa-miR-181a-5p, hsa-miR-200b-3p, hsa-miR-200c-3p, hsa-miR-22-3p, hsa-miR-223-3p, hsa-miR-429, hsa-miR-448, hsa-miR-7-1-3p, hsa-miR-98-3p
